Organism: Homo sapiens
Source: TISSUES (Jensen lab), knowledge channel; confidence from 1 to 5
Aspect: BrendaTissueOBO

Genes annotated directly (1):
- P3H2 (prolyl 3-hydroxylase 2): confidence 4, UniProtKB-RC

Term: liposarcoma cell
A malignant tumor that arises in fat cells in deep soft tissue, such as that inside the thigh. Most frequent in middle-aged and older adults (age 40 and above), liposarcomas are the most common of all soft-tissue sarcomas.
Identifier: BTO:0003745
Parent terms: is a sarcoma cell
